# VAX1 (ventral anterior homeobox 1)

Organism: Homo sapiens
Source: ChEA3 tissue library, upper GI
Content: genes co-expressed with the factor in samples of this tissue

Co-expressed genes (300):
HNRNPA1P67, RPS23P9, MTND2P22, PRPS1, RPL31P61, MTND2P18, LSM3P5, RP11-350E12.5, TRIM45, SIRT4, KDM4D, AKAP17A, CTAGE15, DPP4, FRG1CP, PDIA4, EXOC5, SRRT, CSRNP2, ACY3, PNRC1, AC083873.4, VAV1, DND1, RNF39,
GOLT1B, OXTR, UMPS, KIAA1143, CTAGE4, MAPKAPK5, RP11-369G6.2, LRP11, ARHGAP18, DNAL4, NUP155, MYLK3, RP11-481E4.1, RBFOX1, TMEM163, SNX8, GALNT4, KCNG4, PRR23C, FAM180B, NACA2, RSBN1L, RPL17P22, AC010287.1, PGBD2,
APOBEC3C, SSX1, RPL36AP26, PCYT1B, RP3-520B18.1, EXOG, NBN, CYP21A1P, LSM1, ZSCAN2, OGA, RNF187, HSF2, VPS35P1, ADRA1A, RP11-1152B5.1, RP5-827C21.1, RP11-471J7.1, RPL17P2, UPF3AP3, ZDHHC20P3, RP4-669P10.19, RP11-365D23.2, RP11-681H10.1, CYRIB,
RP11-485M7.1, PSMD12, RPL7AP4, ST6GALNAC4P1, NUFIP1P1, RP11-542C16.2, CTD-2265D6.2, LDHAP4, GPR20, PTK7, DACH1, PLAAT1, VN1R74P, AC005307.3, TMCO5B, FCRLA, SSBP1, GABRA4, RP11-159H3.1, RAC1P5, RP11-12A20.6, DDX39A, CGNL1, ABCF2, CNR2,
RNF170, ORMDL3, PICK1, SNX10, FAR2P3, KRIT1, TRIP6, CTD-2339M3.1, ENSA, RPS26P4, AC007906.1, RP11-256G5.1, GRK2, SERBP1P3, RP11-383F6.1, CD99, QTRT1, AC079807.1, SS18, AC141586.5, CACNA1F, ATXN1, LGSN, PCDHB12, SERPING1,
DTX3L, PDP2, PLVAP, FBH1, GRM3, RP11-29O13.1, PSMD5, FYRD1, LETMD1, KCNIP3, ATP5F1AP10, ZMYND19, RP1-228H13.2, GNAI2, GDAP1L1, ZNF185, SNX15, LIN7B, CHPF, ZFP42, SHISA5, GOLGA5, MTND4LP5, MT-ND4L, RPL17P41,
NAALADL2, VPS26A, DCAF4L1, RP11-564D11.3, ZNF548, TXNRD2, RP4-778K6.1, AC023491.2, ATP11C, HOXA9, NRDE2, GALM, MOBP, SBNO1, PGAM1, CAMKK1, RP4-706A16.3, PABPC3, CD3G, OPCML, RP4-675G8.3, TTYH3, COPA, LZIC, RP11-167N24.3,
RPL5P4, LGI1, RP11-498M14.1, VCL, RP11-364B6.2, EEF1A1P9, CEACAM8, STRN3, GTF2A2, CYTH2, RPSAP66, CRLF3, RP11-353H3.1, CCDC77, AC068724.1, RPUSD4, UHRF1, UQCRFS1P2, GRAMD1A, RP11-512G4.1, RP11-131J4.12, DDX43P2, PSG11, PCMTD1P7, SEC24D,
RP11-296E7.1, ETF1P2, RIPOR1, RP11-730B22.1, CTD-2568A17.1, ARRDC5, PTCHD3P2, SP9, ADAM32, PRDM12, OR52A1, ZNF101, SULF1, FOXB1, BCAM, STRADA, TGOLN2, BPTF, CADM2, MTFR2, FMO4, GS1-309P15.4, PDLIM7, HIVEP1, PPP1R3B,
AC017081.2, MRPL35, IFT25, UBE3B, KANK3, RPL13P6, RP11-467L13.5, AC002310.17, SMARCC1, AP000436.4, AL645728.1, ETNPPL, SLC22A9, IMPACT, RPS26P28, COX18, ZNF14, TEFM, AHRR, GAS1, KRT18P61, RBM20, PLP2, KIF5B, PDS5B,
ACTL6A, CTXN3, SNRPD2, BLOC1S1, CACNG3, SMC4, NDUFB9, BCL2L2, ACBD5, SPECC1, NCK2, HNRNPA3P4, E2F3, HCK, AC091492.2, HNRNPCP8, ST13, CT45A2, SOX7, MYOZ2, C16orf82, COMMD9, ENTR1, RAD51AP1P1, ST6GALNAC3,
TARM1, RPS7P7, TOR1A, RP11-279E1.1, NR2E1, P2RY4, PITPNM3, LARP1BP3, WI2-2373I1.1, MTATP6P3, CHD3, AC006195.2, RAD21, TMEM183A, ZNF416, RPL31P28, ATP5MC2P1, RSRP1, CNKSR3, TWSG1, PGM5P4, TPCN2, RP5-1052I5.2, RHOH, VN1R82P
